Knuckle pads-leukonychia-sensorineural deafness-palmoplantar hyperkeratosis syndrome
Homo sapiens, Orphanet rare diseases and associated genes

A rare, syndromic genetic deafness disease characterized by symmetric or asymmetric knuckle pads (typically located on the distal and interphalangeal joints), leukonychia, diffuse palmoplantar keratoderma, and congenital, mild to moderate sensorineural deafness.

Identifier: ORPHA:2698
Parent terms: is a Rare syndromic genetic deafness; is a Autosomal dominant disease with diffuse palmoplantar keratoderma as a major feature

Associated genes (1):
- GJB2 (gap junction protein beta 2): disease-causing germline mutation(s), PMID:22421650 PMID:15952212 PMID:15482471
